ZNF789 (zinc finger protein 789)
Homo sapiens, ChEA3 tissue library, prostate

Content: genes co-expressed with the factor in samples of this tissue

Co-expressed genes (300):
RASA4, DOCK8, SSX9P, REPS1, RGS2, IQSEC2, RP13-16H11.9, MAGEC2, SLC47A1P1, AKAP9, APLN, SSX6P, SRRM3, CLRN3, GON4L, SSX3, MAGEB2, SLITRK6, GUCY2D, TMT1A, ZNF98, SMC1B, KNOP1P5, VN1R87P, CFAP91,
DOK6, IGLVV-58, ZNF729, MINDY4, SLC38A4, RSPH3, CTD-3187F8.6, MAPKAPK5, MTR, ALDH3A2, RP4-725G10.4, DDX43P3, GOLGA2P5, PTCHD1, ZBTB10, CTAG1B, LUC7L2, AVPR1A, RP1-142F18.2, NSUN5P1, DPEP3, DHTKD1, IGLVI-56, ABRACL, HSPB1,
PXMP4, POU6F1, RPL32P3, AF277315.13, GPALPP1, MSI1, SLC47A1, ZNF681, ZNF141, WDR27, AASS, VPS36, ZNF492, AC005307.3, FAM111B, SMPDL3A, MTND1P14, IGHV7-81, IGHVII-78-1, CARD8, ZNF716, GUCY1A2, GABPB2, EPHA3, TFDP2,
VIL1, SCAF11, TMEM192, NKX2-5, CTAG1A, NFX1, MDM4, ENOSF1, PRSS41, GSTO2, LL0YNC03-29C1.1, AC255093.1, CSRNP2, RP11-206L10.17, RO60, ZNF43, DPPA5, ZNF100, IGLVIV-59, ZNG1A, PPP1R9A, NT5DC3, NPHP3, AC024560.3, NFIB,
ZNF117, C2CD5, PEX1, RAB17, SLC17A7, MAGI2, ZBTB37, HSPB6, GATAD1, KRAS, ZNF793, MAGEL2, DMTF1, SHPRH, ABI2, ZFP14, FAM227A, TRIM36, UBN2, JPH3, GRM8, CCDC144CP, ZNF723, SECISBP2, KANSL1L,
POU4F2, SMARCA2, EEF2K, PLIN5, SSX2, DNMT3A, ZNF506, CYP2C8, CCND1, ECHDC2, BMP6P1, GTF2IRD2, TCTN1, ALDH7A1, KCNC4, ZNF445, CENPC, EFHC1, ICA1L, ALG10B, FAM221A, CLMN, N4BP2L2, SPDYE16, CCKBR,
ZGRF1, POLR2J3, LRCH3, AC010091.1, ZNF667, ZKSCAN1, ZNF814, ARID1B, MON2, LL22NC03-30E12.13, ANKRD26P1, TRIM56, ZNF333, CFAP44, POLI, KATNAL2, RP11-746P2.3, SENP7, SENP6, RAB3IP, RBM28, TM4SF5, CCDC125, LETMD1, NKTR,
GK5, AVL9, ZDHHC17, CACNA2D1, OR1Q1, HLA-DQB1, DPY19L3, GTF2IP1, PRLR, TFAP4, ZNF767P, REV3L, PLEKHA5, AHI1, STAG3L5P, ZNF26, ZNF37BP, SMAD2, ANGEL2, ZKSCAN8, RAD51D, DBX2, FBXL20, SSBP2, PUS7L,
SV2A, CTD-2245F17.3, CEP43, RIC3, NIBAN3, CGB2, ZNF587, L3MBTL1, ZNF891, ARMCX4, ALDH5A1, SYT15, ADAM22, ZNF675, ATP8B2, ZNF721, JAKMIP2, ACBD7, RIBC2, STAG3L3, CR769776.3, RP3-422G23.4, TRIM52, MSH5, SLC25A27,
CDYL2, PHYKPL, ELL2, N4BP2, ZNF85, ACSF3, MPV17L, ELF2, PHC3, CES3, OPHN1, HOOK3, ZNF875, HLA-DQA1, KIR3DX1, ATXN3, CATSPER2, UBAP1L, CRYBB2P1, DDX17, RP11-402P6.15, ASH1L, SSX2B, MTCO2P27, YBX2,
CCDC14, USF3, GOLGA8N, CTD-2554C21.2, SLC60A2, CFLAR, DLGAP1, ZNF519, CYB5R5, PEG10, MYORG, PTPRB, ZNF621, DRC8, ZBTB20, ZNF562, HEMK1, ZNF268, IBA57, NPIPB4, HIF3A, PNISR, FGF13, RASA4CP, POGZ,
ZNF33A, EXOSC6, TUT4, PPARA, PBX1, ZNF83, TEX9, ZNF347, FAM47E, STAG3, MBD5, PPIP5K2, AGO3, ZNF493, HYCC2, PPM1K, TACC2, C12orf76, SLC35E3, DIP2C-AS1, KLHL6, ZNF320, TTLL3, ARL17B, RP11-1E11.1
